Organism: Caenorhabditis elegans
Source: WormEnrichr library Anatomic Associations WormBase 2018
Set type: genes associated with an anatomical structure

Genes (115):
egl-30, riok-1, pef-1, nhr-36, odr-4, hpl-2, coel-1, egl-2, ins-26, kvs-1, gpa-3, tbb-4, mls-2, gcy-14, daf-25, pkc-1, mir-71, tax-2, unc-104, elt-2, ins-22, nsy-1, srt-28, fozi-1, crh-1,
ace-2, unc-43, age-1, shn-1, gcy-12, str-2, sri-14, kap-1, cank-26, daf-41, egl-4, mir-34, tax-6, kqt-3, slo-1, nssp-62, odr-8, oig-8, osm-3, che-6, gpa-13, calf-1, nsy-4, nlp-57, ttx-7,
C39D10.5, srt-47, aho-3, srsx-3, dkf-2, mut-7, srd-17, vdac-1, nlp-1, npr-15, srab-16, srtx-1, flp-4, odr-1, cng-3, lin-4, sre-4, Y55D5A.1, dsc-1, olrn-1, eat-4, tbx-2, odr-3, die-1, nsy-7,
mgl-3, mps-1, nphp-1, plc-1, dac-1, bra-1, gcy-20, srt-26, mir-124, nrde-3, rgs-3, pitp-1, inx-19, gpa-2, ncs-1, nlp-7, slo-2, ncx-4, sox-2, mxl-3, arr-1, arrd-4, ins-35, srt-29, sra-13,
ceh-36, tba-9, pkc-2, gcy-29, K07C11.10, str-199, cng-2, egl-19, jbts-14, unc-2, srt-45, kin-29, ins-32, ncr-1, osm-9

Set: AWC(WBbt:0005672)
